SORBS1 (Homo sapiens): relations recorded in MSigDB transcription factor motif sets

SORBS1 has its expression controlled by ATF4; ELF2; FOXO4; GATA3; GATA6; HNF1A; IRF1; IRF2; IRF8; LEF1; MAZ; MEIS1; NFE2L1; NR3C1; PITX2; REPIN1; SREBF1; SRY; STAT1; STAT2; TAL1; TCF12; TCF3; TCF4; TFAP4.
SORBS1 has its expression controlled by TFDP1; ZBTB18.